Organism: Homo sapiens
Source: Alliance of Genome Resources disease annotations
Evidence codes: IEA electronic annotation

Associated genes (4):
- ABAT (4-aminobutyrate aminotransferase): implicated via orthology, IEA based on Abat (Rno)
- KCNJ10 (potassium inwardly rectifying channel subfamily J member 10): marker via orthology, IEA based on Kcnj10 (Rno)
- ABCB1 (ATP binding cassette subfamily B member 1): marker via orthology, IEA based on Abcb1a (Rno)
- TRPV1 (transient receptor potential cation channel subfamily V member 1): implicated via orthology, IEA based on Trpv1 (Rno)

Disease: reflex epilepsy
A variable age at onset electroclinical syndrome that is consistently induced by identifiable and objective-specific triggers, which may be an afferent stimulus or by the patient's own activity.
Identifier: DOID:2548
Synonyms: AGS; cursive epilepsy; Cursive Reflex Epilepsy (Running); Decision Making Reflex Epilepsy; eating-induced epilepsies; Eating Induced Epilepsy
Parent terms: is a variable age at onset electroclinical syndrome
